CA46 HAEMATOPOIETIC AND LYMPHOID TISSUE
Homo sapiens, Enrichr library Cancer Cell Line Encyclopedia

Set type: genes highly expressed in a cancer cell line relative to other lines
Resource: https://portals.broadinstitute.org/ccle/home

Genes (430):
SEPTIN1 ABCB4 ACAP1 ACKR5 ACTL7A ACTL8 ACY3 ADAM32 ADARB2-AS1 ADGRD1 ADORA2A ADPRM AFF2 AFF3 AICDA ALDH5A1 ALX4 ANKRD24 ANKRD36BP2 AOC3 APLF APOL5 ARRDC1-AS1 ATF5 ATF7
ATP6V1G2 B4GALT3 BACH2 BCL2L11 BCL7A BEST3 BFSP2 BLK BMP3 BMX BNIP1 BUD31 C10orf71 C10orf95 C12orf76 C16orf86 C1orf220 C2orf81 CATSPERG CBLN3 CCDC110 CCDC141 CCDC191 CCDC78 CCDC88C
CCRL2 CCT6B CD19 CD22 CD27 CD37 CD38 CD3G CD52 CD72 CD79A CD79B CDK13 CDKL1 CDNF CFAP119 CFAP299 CFAP73 CIB3 CIITA CLEC2D CNR1 CPTP CRYBA4 CSF2RB
CXCR5 CYP46A1 DBH-AS1 DEPDC4 DGKD DHRS7C DNAAF8 DNAJB2 DNAJC3-DT DNASE1 DOK3 DTX1 DUSP22 EDRF1 EHMT1 EIF2AK3 ELL ELL3 EML6 ENO1-AS1 EPCIP-AS1 ERN1 EZH1 FAM167A-AS1 FAM184B
FAM185A FAM30A FAM3B FAM86C1P FANCA FBXL14 FBXO10 FBXO15 FCRL1 FCRLA FGD2 FGR FLJ25758 FLJ38379 FLJ41757 FMO1 FMO4 FOLR2 FXYD1 GAB1 GCSAM GNG7 GPER1 GPLD1 GPM6A
GPR18 GRAP GTPBP10 H1-6 H2AC4 H2BC14 H3C1 H3C11 H3C2 H4C13 H4C2 H4C5 HAGHL HAPSTR1 HESX1 HLA-DOA HLA-DOB HLA-DQA1 HPS4 HRK HVCN1 IFNB1 IGHM IGHV3-72 IGKC
IGKV1D-8 IGLL1 IGLV6-57 IL23A IRAG2 IRF8 JCHAIN JSRP1 KASH5 KATNAL2 KCNA3 KCNN3 KDM8 KLF12 KLF15 KLHL6 KLRC3 KRTAP9-9 LAMB2P1 LCK LEKR1 LHPP LILRB1 LINC00324 LINC02909
LINC02912 LOC100128590 LOC100128751 LOC100129726 LOC100130357 LOC100130458 LOC100131655 LOC100147773 LOC100216546 LOC100287598 LOC100289341 LOC100289495 LOC100505525 LOC100505583 LOC100505622 LOC100505768 LOC100505773 LOC100505932 LOC100505942 LOC100506057 LOC100506161 LOC100506259 LOC100506302 LOC100506606 LOC100506660
LOC100506681 LOC100506767 LOC100506802 LOC100507006 LOC100507008 LOC100507111 LOC100507291 LOC100507331 LOC100507360 LOC100507468 LOC100507501 LOC100507557 LOC100507599 LOC100507616 LOC100507634 LOC100507652 LOC100507670 LOC100652787 LOC100652917 LOC100652972 LOC100652996 LOC100653021 LOC144486 LOC254312 LOC282997
LOC283888 LOC284561 LOC284661 LOC284749 LOC285847 LOC286367 LOC338799 LOC339807 LOC340544 LOC387723 LOC440104 LOC727869 LOC728743 LOC730236 LRCH1 LSM10 LY86 LZTS1 MAD1L1 MAP4K2 MDS2 MEFV MEGF11 MEIG1 MOV10L1
MROH8 MRPS14 MSR1 MYBPC2 MYLK-AS1 MYO1H MZB1 NAPSB NEIL1 NEK8 NFATC1 NFATC4 NFKBID NIBAN3 NIPSNAP3B NLRC3 NLRP11 NLRP13 NLRP4 NLRP7 NOXA1 NPAS1 NRL NSUN5P1 NUDT17
NUDT9P1 ODAD1 OR8B2 PABIR1 PAOX PATL2 PCDH9 PCSK4 PDE6B PEX5 PGBDF PHYHD1 PKHD1L1 PLCL2 PLEK PLXNC1 PMS2P1 PNOC PNPLA7 POLR1HASP POLR3C PPP1R3E PPP2R3B PPP3CC PRDM10
PRDM15 PRDM2 PRKAG3 PTPN22 PVRIG PYHIN1 R3HCC1L RAB3GAP1 RAD17 RAG2 RAPGEF1 RASAL1 RASGRP2 RASGRP3 RASSF6 RBM26-AS1 RBM33 RELB RGS13 RIMS3 RNASEH1-DT RNASEH2B RNF144B RNF175 RNF187
RSPH6A RSRC2 RUBCNL S1PR2 S1PR4 SAMD13 SARNP SCARNA17 SCARNA2 SCN4A SETDB2 SGCA SH2B2 SH2D3C SH3TC1 SHLD1 SHOC2 SIT1 SLAMF6 SLC25A35 SLC25A42 SLC2A5 SLC35E3 SLC43A1 SLC5A11
SLC6A16 SLC7A3 SLX4 SMARCB1 SMG1 SMG7-AS1 SMIM2-AS1 SNAP47 SNX22 SNX29 SOX21 SPIB SPINK2 SPNS3 SRRD STAG3 STAP1 SUSD3 SYVN1 TAGAP TAPT1 TAS1R1 TAS2R14 TBC1D1 TCF3
TCL1A TCL6 TEPSIN TERF2 TEX22 TFIP11 TGDS THAP3 THAP9 THRSP TIFA TLE6 TLR10 TLR7 TMCC2 TMED8 TMEM129 TMEM143 TMEM243 TMEM63C TNFRSF13B TNFRSF13C TNFRSF17 TNFSF8 TRANK1
TRAV24 TRDV3 TRIM42 TSC1 TSSK6 TTC21A TTLL11 TXNDC11 ULBP1 USHBP1 VAMP1 VNN2 VPREB1 VPREB3 XKR6 ZBTB14 ZBTB48 ZBTB49 ZMAT1 ZNF101 ZNF385B ZNF425 ZNF563 ZNF581 ZNF598
ZNF688 ZNF821 ZNF831 ZNF837 ZSCAN32
